Organism: Homo sapiens
Source: Harmonizome dataset CTD Gene-Disease Associations
Set type: disease
Association: gene-disease associations by manual literature curation
Measurement: association by literature curation

Genes (25):
- PTGFR (prostaglandin F receptor)
- PLAT (plasminogen activator, tissue type)
- TFPI (tissue factor pathway inhibitor)
- REN (renin)
- IL10 (interleukin 10)
- FOS (Fos proto-oncogene, AP-1 transcription factor subunit)
- BCL2 (BCL2 apoptosis regulator)
- EDN1 (endothelin 1)
- TNF (tumor necrosis factor)
- IL6 (interleukin 6)
- NOS2 (nitric oxide synthase 2)
- NFKB1 (nuclear factor kappa B subunit 1)
- GNAI2 (G protein subunit alpha i2)
- CAT (catalase)
- SOD2 (superoxide dismutase 2)
- F3 (coagulation factor III, tissue factor)
- TIMP1 (TIMP metallopeptidase inhibitor 1)
- SOD1 (superoxide dismutase 1)
- ADRB2 (adrenoceptor beta 2)
- IL1B (interleukin 1 beta)
- SMAD2 (SMAD family member 2)
- HIBADH (3-hydroxyisobutyrate dehydrogenase)
- IL2RA (interleukin 2 receptor subunit alpha)
- NPPA (natriuretic peptide A)
- CLU (clusterin)

Gene list: Airway Obstruction
Link: http://ctdbase.org/detail.go?type=disease&acc=MESH:D000402
